Set: negative regulation of gene expression (GO:0010629)
Species: Caenorhabditis elegans
Database: WormEnrichr library GO Biological Process AutoRIF Predicted zscore
Set type: genes predicted for the term from their co-expression with genes already linked to it

Genes (200):
abts-3, acy-1, aex-3, amt-3, arcp-1, arrd-17, arrd-6, atgp-1, avr-14, B0198.3, bam-2, bug-1, C26D10.6, C29H12.6, cab-1, cah-6, cal-4, camt-1, ccb-1, cdka-1, cest-19, cfi-1, cha-1, che-12, che-3,
ckk-1, ckr-2, cla-1, clh-2, clip-1, cmk-1, cpna-5, ctbp-1, daf-5, dgk-1, dgk-3, dgk-5, DH11.5, dlk-1, dmsr-1, dmsr-8, dop-2, dop-5, dyc-1, dyn-1, egl-10, egl-19, egl-2, egl-8, exc-7,
exp-2, F10E7.9, F20D6.8, F21D12.3, F26F12.3, F28E10.1, F32B5.7, F33G12.6, F54E4.3, F54G2.1, fmil-1, frm-3, frm-8, gar-2, gar-3, gbb-1, gbb-2, gfrl-1, glb-24, glc-3, glr-5, gpa-7, gpcp-1, H01G02.3, H10E21.5,
hda-4, hif-1, hlh-30, ida-1, ilcr-1, inx-1, jip-1, jnk-1, jph-1, K05F1.6, K09F5.6, kcnl-1, kin-1, kin-29, lad-2, lev-10, lgc-39, lim-9, lin-14, lin-59, M02E1.1, M03C11.1, madd-4, mapk-15, marc-5,
max-1, mfsd-6, mgl-3, mig-39, mpz-1, nca-2, ncx-4, nep-11, nep-21, nep-26, nhr-1, nlr-1, npr-2, nrsn-1, nrx-1, olrn-1, pde-1, pde-4, pdfr-1, pef-1, pghm-1, pitp-1, plc-1, pll-1, plx-2,
prhg-1, ptl-1, ptp-1, ptp-3, qui-1, rbf-1, rga-6, rgs-6, rhgf-1, rig-3, rimb-1, rpy-1, sad-1, seb-3, sem-4, shl-1, sipa-1, slo-1, sma-9, snt-1, snt-4, sol-1, spv-1, syd-1, syg-1,
T12A7.2, T13H5.1, T28D6.4, T28D6.5, tag-180, tax-6, tbc-16, tom-1, tpa-1, trk-1, trp-2, twk-17, twk-2, tyra-3, ubc-17, unc-1, unc-10, unc-103, unc-104, unc-13, unc-14, unc-16, unc-18, unc-2, unc-36,
unc-41, unc-43, unc-53, unc-64, unc-7, unc-70, unc-73, unc-77, unc-79, unc-80, unc-9, W03G11.4, W05H12.1, Y43F8C.3, Y47A7.2, Y54G2A.26, Y64G10A.7, Y73F8A.5, Y97E10AR.1, zag-1, ZC581.9, zfh-2, zfp-1, ZK265.7, ZK287.1
